Phenotype: inviable after spore germination, single or double cell division
Species: Schizosaccharomyces pombe
Database: PomBase single-locus phenotype annotations
Description: A phenotype in which a spore germinates to produce a cell of normal morphology that undergoes one or two rounds of cell division, and then dies.
Identifier: FYPO:0001042
Synonyms: inviable following spore germination, single or double cell division; inviable germinated spore, single or double cell division; lethal after spore germination, single or double cell division
Parent terms: is a inviable after spore germination
Child terms with annotated genes: inviable after spore germination, single or double cell division, abnormal cell shape (27); inviable after spore germination, single or double cell division, arrest with single nucleus (5); inviable after spore germination, single or double cell division, small cell (1)

Genes whose perturbation gives this phenotype (88):
- alg13 (N-acetylglucosaminyldiphosphodolichol N-acetylglucosaminyltransferase Alg13): alg13delta (deletion, microscopy) PMID:23697806
- alp21 (tubulin-specific chaperone cofactor E): alp21delta (deletion, microscopy) PMID:23697806
- bet3 (TRAPP complex subunit Bet3): bet3delta (deletion, microscopy) PMID:23697806
- bir1 (survivin Bir1): bir1delta (deletion, cell growth assay) PMID:10468581
- bpb1 (zinc finger-splicing factor Bpb1): bpb1delta (deletion, microscopy) PMID:23697806
- cbf5 (pseudouridylate synthase Cbf5): cbf5delta (deletion, microscopy) PMID:23697806
- cdt1 (DNA replication licensing factor Cdt1): cdt1delta (deletion, microscopy) PMID:23697806
- cog5 (COG complex subunit Cog5): cog5delta (deletion, microscopy) PMID:23697806
- cog6 (COG complex subunit Cog6): cog6delta (deletion, microscopy) PMID:23697806
- cog8 (COG complex subunit Cog8): cog8delta (deletion, microscopy) PMID:23697806
- crb3 (rixosome complex WD repeat subunit Crb3): crb3delta (deletion, microscopy) PMID:23697806
- crm1 (karyopherin/importin beta family nuclear export signal receptor Crm1): crm1delta (deletion, microscopy) PMID:23697806
- cut2 (securin cut2): cut2delta (deletion, microscopy) PMID:23697806
- cut8 (nuclear proteasome tethering factor Cut8): cut8delta (deletion, microscopy) PMID:23697806
- cwf23 (DNAJ domain protein Cwf23): cwf23delta (deletion, microscopy) PMID:23697806
- cwf5 (Prp19 complex subunit, RNA-binding Cwf5): cwf5delta (deletion, microscopy) PMID:23697806
- deb1 (DNA-binding transcription factor Deb1/Rdp1): deb1delta (deletion, microscopy) PMID:23697806
- dim1 (U4/U6-U5 snRNP complex subunit Dim1): dim1delta (deletion, microscopy) PMID:23697806
- dis3 (3'-5' exoribonuclease subunit Dis3): dis3delta (deletion, microscopy) PMID:23697806
- dna2 (DNA replication endonuclease-helicase Dna2): dna2delta (deletion, microscopy) PMID:23697806
- epl1 (NuA4 histone acetyltransferase core complex-Piccolo HAT module linker protein Epl1): epl1delta (deletion, microscopy) PMID:23697806
- erg1 (squalene monooxygenase Erg1): erg1delta (deletion, microscopy) PMID:23697806
- erg26 (3 beta-hydroxysteroid dehydrogenase/delta 5-to-4-isomerase): erg26delta (deletion, microscopy) PMID:23697806
- fps1 (geranyltranstransferase Fps1): fps1delta (deletion, microscopy) PMID:17596513
- gab1 (Pig-U family GPI transamidase subunit): gab1delta (deletion, microscopy) PMID:23697806
- gas1 (1,3-beta-glucanosyltransferase Gas1): gas1delta (deletion, microscopy) PMID:21124977
- gna1 (glucosamine-phosphate N-acetyltransferase): gna1delta (deletion, microscopy) PMID:23697806
- gpi1 (phosphatidylinositol N-acetylglucosaminyltransferase): gpi1delta (deletion, microscopy) PMID:23697806
- gpi14 (pig-M family mannosyltransferase): gpi14delta (deletion, microscopy) PMID:23697806
- gpi2 (pig-C family GPI synthesis protein): gpi2delta (deletion, microscopy) PMID:23697806
- gpi3 (pig-A family phosphatidylinositol N-acetylglucosaminyltransferase subunit Gpi3): gpi3delta (deletion, microscopy) PMID:23697806
- gpn2 (GTPase Gpn2): gpn2delta (deletion, microscopy) PMID:23697806
- hca4 (ATP-dependent RNA helicase Hca4): hca4delta (deletion, microscopy) PMID:23697806
- hcs1 (3-hydroxy-3-methylglutaryl-CoA synthase): hcs1delta (deletion, microscopy) PMID:23697806
- hsk1 (Dbf4(Dfp1)-dependent protein kinase Hsk1): hsk1::ura4+ (disruption, Not assayed or wild type, microscopy) PMID:7621824
- ini1 (RING finger-like protein Ini1): ini1delta (deletion, microscopy) PMID:23697806
- ipi1 (rRNA processing protein Ipi1): ipi1delta (deletion, microscopy) PMID:23697806
- mcb1 (mini-chromosome maintenance complex-binding protein mcb1): mcb1delta (deletion, microscopy) PMID:23697806
- mcm6 (MCM DNA helicase complex subunit Mcm6): mcm6delta (deletion, microscopy) PMID:23697806
- mip1 (WD repeat-containing protein): mip1delta (deletion, microscopy) PMID:23697806
- mis12 (MIS12/MIND complex Mis12): mis12delta (deletion, cell growth assay) PMID:10398680
- mog1 (Ran GTPase-binding protein Mog1): mog1delta (deletion, microscopy) PMID:23697806
- mts4 (proteasome regulatory particle base subunit RPN1): mts4delta (deletion, cell growth assay) PMID:9325304
- mug160 (ATXN10 family protein): mug160delta (deletion, microscopy) PMID:23697806
- mug84 (pig-P phosphatidylinositol N-acetylglucosaminyltransferase subunit): mug84delta (deletion, microscopy) PMID:23697806
- nar1 (iron hydrogenase): nar1delta (deletion, microscopy) PMID:23697806
- ned1 (lipin, phosphatidate phosphatase Ned1): ned1delta (deletion, microscopy) PMID:23697806
- nop8 (ribosome biogenesis protein Nop8): nop8delta (deletion, microscopy) PMID:23697806
- npa3 (GTPase npa3): npa3delta (deletion, microscopy) PMID:23697806
- nuc2 (anaphase-promoting complex TPR lobe subcomplex subunit Apc3): nuc2delta (deletion, cell growth assay) PMID:2297790
- ogm2 (protein O-mannosyltransferase Ogm2): ogm2delta (deletion, cell growth assay) PMID:15948957
- ost1 (dolichyl-diphosphooligosaccharide--protein glycosyltransferase Ost1): ost1delta (deletion, microscopy) PMID:23697806
- pkd2 (plasma membrane TRP-like calcium ion channel Pkd2): pkd2delta (deletion, cell growth assay) PMID:31116668
- pol1 (DNA-directed DNA polymerase alpha catalytic subunit POL1): pol1delta (deletion, microscopy) PMID:23697806
- prp39 (U1 snRNP-associated protein Prp39): prp39delta (deletion, microscopy) PMID:23697806
- ptk1 (Fbl-like pantothenate kinase): ptk1delta (deletion, microscopy) PMID:23697806
- rad4 (BRCT domain protein Rad4): rad4delta (deletion, microscopy) PMID:23697806
- rcl1 (rRNA processing protein): rcl1delta (deletion, microscopy) PMID:23697806
- rki1 (ribose 5-phosphate isomerase): rki1delta (deletion, microscopy) PMID:23697806
- rpa43 (DNA-directed RNA polymerase I subunit Rpa43): rpa43delta (deletion, microscopy) PMID:23697806
- rpc19 (DNA-directed RNA polymerase I and III subunit Rpc19): rpc19delta (deletion, microscopy) PMID:23697806
- rpc34 (DNA-directed RNA polymerase III complex subunit Rpc34): rpc34delta (deletion, microscopy) PMID:23697806
- rpc37 (DNA-directed RNA polymerase III complex subunit Rpc37): rpc37delta (deletion, microscopy) PMID:23697806
- rpc53 (DNA-directed RNA polymerase III complex subunit Rpc53): rpc53delta (deletion, microscopy) PMID:23697806
- rrn6 (RNA polymerase I transcription factor subunit Rrn6): rrn6delta (deletion, microscopy) PMID:23697806
- rrp15 (rRNA processing protein Rrp15): rrp15delta (deletion, microscopy) PMID:23697806
- rrp36 (rRNA processing protein Rrp36): rrp36delta (deletion, microscopy) PMID:23697806
- sac11 (inositol polyphosphate phosphatase): sac11delta (deletion, microscopy) PMID:23697806
- sec6 (exocyst complex subunit Exo3): sec6delta (deletion, microscopy) PMID:23697806
- sec8 (exocyst complex subunit Exo4): sec8delta (deletion, microscopy) PMID:23697806
- SPOM_SPAC18B11.11 (GTPase-activating protein): SPAC18B11.11delta (deletion, microscopy) PMID:23697806
- SPOM_SPAC8F11.04 (U3 snoRNP-associated Cic1/Utp30 family protein): SPAC8F11.04delta (deletion, microscopy) PMID:23697806
- spp1 (DNA primase catalytic subunit Spp1): spp1delta (deletion, microscopy) PMID:23697806
- spp2 (DNA primase large subunit Spp2): spp2delta (deletion, microscopy) PMID:23697806
- srp54 (RNA-binding signal recognition particle subunit Srp54): srp54::LEU2 (disruption, microscopy) PMID:7969124
- srp7 (ncRNA): srp7::ura4+ (disruption, Null, microscopy) PMID:2837648
- ssb1 (DNA replication factor A subunit Ssb1): ssb1delta (deletion, microscopy) PMID:9111307
- tif45 (translation initiation factor eIF4E tif45): tif45delta (deletion, microscopy) PMID:23697806
- tnr3 (thiamine diphosphokinase Tnr3/ Nudix hydrolase fusion protein): tnr3delta (deletion, microscopy) PMID:7499352
- tpx1 (thioredoxin peroxidase Tpx1): tpx1delta (deletion, microscopy) PMID:23697806
- trs120 (TRAPP complex subunit Trs120): trs120delta (deletion, microscopy) PMID:23697806; trs120delta (deletion, microscopy) PMID:27082518
- trs20 (TRAPP complex subunit Trs20): trs20delta (deletion, microscopy) PMID:23697806
- tsc13 (enoyl reductase): tsc13delta (deletion, microscopy) PMID:23697806
- utp18 (putative CGI-48 family protein): utp18delta (deletion, microscopy) PMID:23697806
- utp25 (U3 associated protein Utp25): utp25delta (deletion, microscopy) PMID:23697806
- utp8 (protein Utp8): utp8delta (deletion, microscopy) PMID:23697806
- vma5 (V-type ATPase V1 subunit C): vma5delta (deletion, microscopy) PMID:23697806
- wbp1 (dolichyl-diphosphooligosaccharide--protein glycotransferase subunit Wbp1): wbp1delta (deletion, microscopy) PMID:23697806

Further genes annotated to more specific terms (26):
cdc23, mis13, smc6, suc1, cyk3, pcn1, nan1, cdc18, smc5, tkt1, sld3, sam1, pwp1, alp11, cwf10, scm3, cdc48, rrp42, orc5, shk1, dpb2, rpc11, sqt1, taf4, mpo1,
mob2
